Organism: Drosophila melanogaster
Source: Gene Ontology annotations
Aspect: biological process
Evidence codes: IBA biological aspect of ancestor; IEA electronic annotation; IMP mutant phenotype; ISS sequence or structural similarity

Genes annotated directly (4):
- Trm7-32 (tRNA methyltransferase 7-32): involved in, IMP PMID:31943105; ISS; IEA
- Trm7-34 (tRNA methyltransferase 7-34): involved in, ISS; IEA
- CG3368 (uncharacterized protein): involved in, IBA
- THADA (THADA): involved in, ISS; IBA

Further genes annotated to more specific terms (1):
CG33172

GO term: tRNA nucleoside ribose methylation
The process that results in the modification of the sugar of a nucleoside in tRNA at the 2'O position.
Identifier: GO:0002128
Parent terms: is a tRNA methylation
Child terms with annotated genes: wobble position ribose methylation (3); tRNA guanine ribose methylation (1)
